# Nkx2-5 (NK2 homeobox 5) (part 2 of 2)

Organism: Mus musculus
Source: UniBind robust binding sites
Method: ChIP-seq peaks with a well-placed motif match, within 1000 bases of a transcription start site; from most of the collection's experiments

Genes with a site, most supported first, continued:
Ddx39b, Ddr1, ENSMUSG00000086867, Tubb5, Ppp1r18, ENSMUSG00000087443, Abcf1, ENSMUSG00000092460, Polr1has, Polr1h, ENSMUSG00000118642, 9130008F23Rik, Slc25a27, Cyp39a1, Rcan2, Clic5, ENSMUSG00000096425, Slc35b2, Slc29a1, Polr1c, Yipf3, Dlk2, Abcc10, Ttbk1, Mir6976,
Srf, Mrpl2, Klc4, Cul7, Ppp2r5d, Pex6, Rpl7l1, Frs3, Gm21981, Foxp4, Nfya, Oard1, Apobec2, Sgo1, Yju2, Gm16712, Shd, Chaf1a, Fem1a, Uhrf1, Micos13, Ndufa11, Vmac, Alkbh7, Gtf2f1,
ENSMUSG00000109739, Khsrp, Slc25a23, Man2a1, Vapa, Tgif1, Gm49904, Gm49909, Myom1, Lpin2, Ndc80, Mettl4-ps1, Clip4, Gm18068, Birc6, Ltbp1, Prkd3, Cdc42ep3, ENSMUSG00000117518, Hnrnpll, Galm, Srsf7, Ttc39d, Sos1, ENSMUSG00000117375,
Slc8a1, Gm19689, ENSMUSG00000117509, ENSMUSG00000117564, ENSMUSG00000096415, Thada, Lrpprc, Calm2, Gm30794, ENSMUSG00000117361, Msh2, Msh6, Ston1, Gm20939, Crem, Gm6225, Cul2, Gm50088, 4833419F23Rik, Gm50096, Mtpap, Svil, Gm28529, Ccny, Usp14,
Mib1, Mir1b, Rbbp8, Gm50069, Gprasp3, Cabyr, Gm49970, Impact, Gm50093, Zfp521, Gm15328, Dsg1a, Dsg4, Rnf125, ENSMUSG00000086287, Zscan30, Rprd1a, ENSMUSG00000084472, Tpgs2, AW554918, ENSMUSG00000091561, Lims2, Iws1, Gm10549, Srp19,
Cdc23, Fam53c, Kdm3b, Etf1, Hspa9, Gm50145, Matr3, Prob1, Cystm1, Gm50199, Ankhd1, Tmco6, Ndufa2, Ik, 3222401L13Rik, Pcdhgc3, Fchsd1, Dele1, 1700086O06Rik, Rnf14, Fgf1, ENSMUSG00000085289, Nr3c1, Plac8l1, Lars1,
Rbm27, Gm4013, Dpysl3, Dcp2, A930012L18Rik, Kcnn2, ENSMUSG00000118074, Ap3s1, Atg12, Snx2, Cep120, 9330117O12Rik, Zfp608, Gm50283, ENSMUSG00000118153, C330018D20Rik, Dctn4, Synpo, Rps14, ENSMUSG00000080779, Camk2a, ENSMUSG00000093026, Mir378a, Ppargc1b, Mir145a,
1500015A07Rik, Gm37774, Sh3tc2, Txnl1, Gm50354, Gm50353, Nedd4l, Malt1, Zfp532, ENSMUSG00000117992, Sec11c, Gm50119, Impa2, Spire1, Mir7219, Rnmt, Mims1, Tcf4, Cxxc1, Cfap53, ENSMUSG00000088689, Gm23119, Ctif, Zbtb7c, Hdhd2,
Pias2, Haus1, Epg5, Slc66a2, Atp9b, Zfp236, 4930445N18Rik, Gm30889, Zfp516, Gm50419, Ptgr3, Cyb5a, Rttn, Mir6359, 1700030N03Rik, Chka, ENSMUSG00000082848, Ndufs8, Ndufv1, ENSMUSG00000097233, Rad9a, Gm30082, Mir6985, Rhod, A930001C03Rik,
Pcx, Mir6986, Top6bl, Slc29a2, Yif1a, Gm50208, ENSMUSG00000117807, Sart1, Ccdc85b, Efemp2, Cfl1, Rnaseh2c, ENSMUSG00000098462, Gm37376, ENSMUSG00000043488, ENSMUSG00000098543, ENSMUSG00000098974, ENSMUSG00000098986, Slc25a45, Tigd3, Cdc42ep2, Znhit2, Cdca5, Zfpl1, Arl2,
Ppp2r5b, Ehd1, Gm14963, Rps6ka4, Prdx5, Trmt112, Gpr137, Bad, Plcb3, Vegfb, Naa40, Mir6991, Rtn3, Atl3, Stx5a, Tex54, Tmem179b, Taf6l, Hnrnpul2, Ttc9c, Lbhd1, Gm49403, Ganab, Gm50322, Fads2,
Saxo4, Sdhaf2, Ddb1, Tkfc, Tmem132a, Ms4a1, Patl1, Dtx4, Fam111a, Tle4, ENSMUSG00000117699, Gcnt1, Rfk, Carnmt1, Zfand5, Gm3443, Gm50136, Ptar1, Apba1, Fxn, Smarca2, Gm815, Ak3, Jak2, A930007I19Rik,
Ranbp6, Uhrf2, Sgms1os1, ENSMUSG00000118329, Pten, Ifit2, Kif20b, Ankrd1, ENSMUSG00000087783, Pcgf5, Ppp1r3c, Btaf1, A330032B11Rik, Kif11, Gm8663, Tbc1d12, Hells, Tctn3, Entpd1, Frat1, Pgam1, Mms19, Avpi1, R3hcc1l, Got1,
Dnmbp, Chuk, Gm50323, Hif1an, Lzts2, Kcnip2, Ldb1, Cuedc2, Arl3, Sfxn2, Wbp1l, Nt5c2, Pdcd11, Atp5mk, 1700054A03Rik, Gm30381, Add3, Mxi1, Dusp5, Gm50394, Rbm20, Gm16298, Shoc2, Bbip1, ENSMUSG00000099746,
Gm32492, Ablim1, Fhip2a, B230217O12Rik, Gm50271, Trub1, Atrnl1, Rab11fip2, ENSMUSG00000091378, ENSMUSG00000095530, ENSMUSG00000105118, Grk5, Suv39h2, Cdnf, Msantd7, Hspa14, Fam107b, Frmd4a, Phyh, Nudt5, Cdc123, Upf2, Usp6nl, ENSMUSG00000118578, ENSMUSG00000062319,
Gata3, Gm13256, Pfkfb3, Rbm17, Ankrd16, Fbh1, Gm37255, Vim, Hacd1, Gm38257, Mllt10, Dnajc1, Bmi1, 4921504E06Rik, Arhgap21, Gm13375, Pdss1, ENSMUSG00000069136, Arrdc1, Dph7, Tor4a, Tubb4b, Ndor1, Tmem203, Man1b1,
Paxx, Ajm1, Snora17, Snhg7os, Rexo4, Gm25541, Gm13421, Sptan1, Dync2i2, Pkn3, ENSMUSG00000099041, Dolpp1, Ier5l, Ntmt1, BC005624, Gpr107, D330023K18Rik, Gm13405, Exosc2, ENSMUSG00000090157, Pomt1, ENSMUSG00000086216, Uck1, Golga2, Swi5,
Ciz1, Bbln, Gm37169, Lrsam1, Rpl12, Hspa5, Cntrl, Ttll11, Mrrf, Rbm18, ENSMUSG00000081496, Rabgap1, ENSMUSG00000082931, Rpl35, Arpc5l, Gm13481, Rbm43, Gm13522, Arl5a, A430018G15Rik, Stam2, Arl6ip6, Pkp4, Gm13574, Rbms1,
Gm13593, Gm37666, Klhl23, Slc25a12, Hat1, Metap1d, Itga6, Pdk1, Map3k20, Gpr155, Atp5mc3, Hnrnpa3, Gm24574, ENSMUSG00000089015, ENSMUSG00000086813, Ift70b, Prkra, Ttn, Zfp385b, Ube2e3, Itprid2, Nckap1, Itgav, Zdhhc5, Clp1,
Mir130a, Timm10, ENSMUSG00000080873, Ptpmt1, ENSMUSG00000091037, ENSMUSG00000082108, Slc39a13, Snord67, Arhgap1, Zfp408, Mdk, Slc35c1, Ext2, Ttc17, 2810002D19Rik, Cat, Nat10, A930018P22Rik, Qser1, Eif3m, Pax6, Bdnf, Nop10, Slc12a6, ENSMUSG00000096764,
Emc7, Zfp770, Cdin1, Gm13977, G630016G05Rik, ENSMUSG00000086328, ENSMUSG00000093368, Bub1b, Disp2, Rpusd2, Knl1, Rad51, Oip5os1, Ndufaf1, Rpap1, Pla2g4f, Tmem87a, Ganc, Stard9, Tubgcp4, Zscan29, Map1a, Ckmt1, Gm22953, B2m,
4930583P06Rik, Fbn1, Secisbp2l, Galk2, Dtwd1, Fam227b, Gabpb1, Blvra, Snrnp200, 1810024B03Rik, Stard7, ENSMUSG00000103957, Mtln, Morrbid, Zc3h6, Gm10762, Chchd5, Gm14029, Slc20a1, Gm56350, ENSMUSG00000085485, Il1bos, Ptpra, Dnaaf9, Cenpb,
Mavs, Pank2, Adra1d, Prnp, Prn, Gm14051, Slc23a2, Tmem230, Pcna, ENSMUSG00000087377, Cds2, Mkks, Slx4ip, Gm56450, ENSMUSG00000085640, Tasp1, Ndufaf5, Esf1, Dstn, Gm11687, ENSMUSG00000081450, Kat14, Pet117, Thbd, Nxt1,
3300002I08Rik, Zfp345, Pygb, Abhd12, Nanp, Fkbp1a, ENSMUSG00000087433, 4930556L07Rik, Slc52a3, Rbck1, Trib3, Sox12, 6820408C15Rik, Zcchc3, H13, Pofut1, Plagl2, ENSMUSG00000079001, Commd7, Chmp4b, ENSMUSG00000109877, Dynlrb1, Trp53inp2, Gss, ENSMUSG00000085010,
Mmp24os1, 4930405A21Rik, ENSMUSG00000074629, ENSMUSG00000080880, Samhd1, Rpn2, Mroh8, Ctnnbl1, Tti1, Rprd1b, Tgm2, Gm23925, Gm26003, Gm14201, Sack1d, Dhx35, Gm14221, ENSMUSG00000081854, Gm16751, Ift52, Mybl2, ENSMUSG00000099632, Fitm2, ENSMUSG00000053353, Serinc3,
0610039K10Rik, ENSMUSG00000087129, Sdc4, Dbndd2, Snx21, Ctsa, Neurl2, Pcif1, Slc12a5, Cd40, Slc35h1, Elmo2, Prex1, Trp53rkb, Cse1l, Gm17096, Znfx1, Zfas1, Gm25878, ENSMUSG00000098430, Mims2, Rab22a, Ppp4r1l-ps, Atp5f1e, Gm14325,
Phactr3, Ppp1r3d, Fam217b, Lsm14b, Rps21, Mir3091, Gata5, B230312C02Rik, Gid8, Arfgap1, Gmeb2, Slc2a4rg-ps, Uckl1, Gm25879, Myt1, Pcmtd2, Pex2, Hey1, Mrps28, Fabp12, Hltf, Ect2, 1700125G22Rik, Tnfsf10, Pld1,
Mynn, Phc3, Skil, Zfp639, Actl6a, Ndufb5, Mrpl47, Pex5l, Ttc14, Dcun1d1, ENSMUSG00000085655, Mccc1, Mccc1os, Il2, Cetn4, Bbs12, Gm43439, Hspa4l, Mfsd8, Abhd18, Gm2011, Pgrmc2, ENSMUSG00000105297, Jade1, ENSMUSG00000103843,
D3Ertd751e, Sclt1, 4930577N17Rik, Naa15, Setd7, Gm10728, Lhfpl6, Gm42901, Gm30735, Supt20, Exosc8, Alg5, Smad9, Tm4sf1, Pfn2, Tsc22d2, Mbnl1, Gm37589, Dhx36, Slc33a1, Gm26850, A330015K06Rik, Ssr3, Lekr1, ENSMUSG00000103620,
Gm17952, Lxn, Schip1, Ift80, Smc4, Kpna4, Gm37685, Golim4, Rapgef2, Fnip2, 4930589L23Rik, Etfdh, 4930579G24Rik, Gask1b, Trim2, Fhdc1, Fbxw7, Gatb, ENSMUSG00000085527, Prss48, Sh3d19, Etv3, Lrrc71, Pear1, Prcc,
Mef2d, 1700113A16Rik, Smg5, Mir7011, ENSMUSG00000093390, ENSMUSG00000105288, Gm25820, Mtx1, Thbs3, Muc1, Slc50a1, Efna1, Zbtb7b, Gm15417, Cks1b, Shc1, Pmvk, Gm8969, Rab13, Crtc2, Gatad2b, Slc27a3, Gm16048, Npr1, Ilf2,
ENSMUSG00000105708, ENSMUSG00000084058, Rfx5, ENSMUSG00000085956, Psmd4, Vps72, Tmod4, Sema6c, Gabpb2, Gm16740, Mindy1, Mrps21, C920021L13Rik, Ciart, Anp32e, Sf3b4, ENSMUSG00000097204, Bola1, ENSMUSG00000095701, ENSMUSG00000087610, Polr3gl, Pex11b, Gm42957, Pias3, Acp6,
Notch2, Hsd3b1, Ptgfrn, Igsf3, Atp1a1, Vangl1, Nr1h5, Sike1, Csde1, Olfml3, Rsbn1, Gm42700, Gm17956, ENSMUSG00000106453, Rhoc, Mov10, Gm43331, ENSMUSG00000104835, Ovgp1, Lrif1, Strip1, ENSMUSG00000078604, Ahcyl1, Csf1, Atxn7l2,
Mybphl, ENSMUSG00000088185, Gm43435, Tmem167b, Prpf38b, S1pr1, Gm9889, Vcam1, Gm43109, Slc72a1, Agl, Frrs1, ENSMUSG00000104902, Cnn3, Gm42928, Gm42929, A730020M07Rik, F3, Gm43823, ENSMUSG00000105597, Abca4, Fnbp1l, Arln, 4933405D12Rik, Myoz2,
Synpo2, Gm43744, Snora24, ENSMUSG00000104960, Camk2d, Gm42515, Gm42514, Gm42974, Ank2, Neurog2, ENSMUSG00000088537, Ap1ar, Gm43653, Egf, Sec24b, Rpl34, Gm42997, Sgms2, Ppa2, Gm43254, ENSMUSG00000106130, Ube2d3, 4930539J05Rik, Nfkb1, Slc39a8,
H2az1, ENSMUSG00000105676, Lamtor3, Gm43689, 1110002E22Rik, Gm43691, Adh5, Gm43725, Bmpr1b, Pdlim5, Gtf2b, Gm24457, Pkn2, 9530052C20Rik, Lmo4, Selenof, Hs2st1, Bcl10, Syde2, Ctbs, Rpf1, Adgrl2, Gm43573, ENSMUSG00000097293, Fubp1,
Ak5, Msh4, Acadm, Srsf11, Lrrc40, Gm43362, Wls, Tmem68, Tgs1, Plag1, Chchd7, Sdcbp, Gm37689, Asph, ENSMUSG00000092724, Plekhf2, Trp53inp1, Ccne2, Gem, Pip4p2, Tmem64, Nbn, Ripk2, Parail, Cpne3,
Mms22l, Epha7, Ankrd6, Rragd, ENSMUSG00000087758, Rars2, Orc3, Zfp292, C9orf72, ENSMUSG00000084828, 4933428C19Rik, Dnaja1, Mir207, Smu1, Nfx1, Ubap2, Dcaf12, Kif24, Nudt2, Creb3, ENSMUSG00000092675, Hint2, Or13j1, Spaar, Reck,
Glipr2, Clta, Gne, Zcchc7, Trmt10b, Slc25a51, Tmod1, Alg2, Sec61b, Nr4a3, Msantd3, Tmeff1, Plppr1, Gm25485, Smc2, Smc2os, 4930522O17Rik, ENSMUSG00000084970, Gm12470, Fktn, Zfp462, Klf4, Ptpn3, Pakap, Txn1,
ENSMUSG00000083979, Ptbp3, Hsdl2, Inip, Alad, Pole3, 4933430I17Rik, Tmem268, ENSMUSG00000065913, ENSMUSG00000083943, Cdk5rap2, Megf9, Tle1, C630043F03Rik, Mpdz, Nfib, Gm11268, Zdhhc21, Ttc39b, Snapc3, Cntln, Rraga, Plin2, Dennd4c, Rps6,
Mllt3, Hacd4, ENSMUSG00000073809, Gm13286, ENSMUSG00000086074, Gm12610, Gm12655, Plaa, Mysm1, ENSMUSG00000086251, Cyp2j9, Nfia, 0610025J13Rik, Usp1, Gm12682, Pgm1, Ube2uos, Jak1, Mier1, Prkaa2, Plpp3, Pars2, Ttc4, Ift25, Gm12869,
Cc2d1b, Gm12743, 3110021N24Rik, Zfyve9, Gm12749, Rnf11, Cdkn2c, Dmrta2, ENSMUSG00000085256, Elavl4, Bend5, Spata6, Mknk1, Lrrc41, Rad54l, ENSMUSG00000028698, Mast2, Tmem69, Nasp, Prdx1, Tesk2, Plk3, ENSMUSG00000095676, 1700012C08Rik, Eri3,
Ipo13, Elovl1, Slc2a1, Ppcs, Zmynd12, Foxj3, Frg2f1, Scmh1, Ctps1, Gm8439, Cited4, Nfyc, Exo5, Cap1, ENSMUSG00000086443, ENSMUSG00000081528, Macf1, Akirin1, Rragc, Gm12905, Sf3a3, Mtf1, 1110065P20Rik, Gm12931, Snip1,
Zc3h12a, Stk40, Thrap3, Map7d1, AU040320, Ncdn, Zmym4, Gm12939, Zfp362, Yars1, S100pbp, Rbbp4, Zbtb8os, Marcksl1, Hdac1, Pef1, Epb41, ENSMUSG00000070717, Ythdf2, ENSMUSG00000077323, Gm28872, Taf12, Phactr4, Sesn2, Dnajc8,
Gm13033, Fam76a, Tmem222, Wdtc1, Nr0b2, Gpn2, Pigv, Arid1a, Cep85, Trim63, Pafah2, Paqr7, Rsrp1, Clic4, Srrm1, Fuca1, Eloa, Kdm1a, Cdc42, Eif4g3, Ddost, Pink1, ENSMUSG00000098364, Capzb, Iffo2,
Arhgef10l, Rcc2, Fbxo42, Cplane2, ENSMUSG00000085395, Gm13074, Casp9, Ctrc, Efhd2, Pramel12, Dhrs3, Vps13d, Nppa, Tardbp, Casz1, Pgd, Kif1b, H6pd, Eno1, Klhl21, Gm9768, Rpl22, Pex10, Faap20, ENSMUSG00000082429,
Nadk, Gm22573, Vwa1, Ankrd65, ENSMUSG00000098638, Mrpl20, Ccnl2, Aurkaip1, Perm1, Pex1, Rbm48, Akap9, Fzd1, ENSMUSG00000105864, Gtpbp10, Steap2, Gm43219, Sri, Dbf4, Slc25a40, Crot, ENSMUSG00000099209, Gm37153, Tmem243, Dmtf1,
Sema3a, Cacna2d1, Sema3c, Ptpn12, Napepld, 5031425E22Rik, ENSMUSG00000088359, Gm43566, Hycc1, Kcnh2, Cdk5, Slc4a2, Abcf2, Smarcd3, Rheb, Prkag2os2, 1500035N22Rik, Prkag2, Gm20432, Kmt2c, Dpp6, Gm43611, Insig1, Rnf32, ENSMUSG00000106558,
Gm43386, A230098N10Rik, Selenoi, Ost4, Emilin1, Abhd1, Eif2b4, Snx17, Nrbp1, Gm9970, Gm43660, AI839979, Gm43809, Gm43811, Fosl2, Gm43312, Prr14l, Spon2, Ctbp1, Fam53a, ENSMUSG00000097271, Slbp, ENSMUSG00000106834, Tmem129, Tacc3,
Nsd2, Nelfa, Gm43459, Mxd4, Rnf4, Gm26931, Add1, Mir7036b, Nop14, Grk4, Htt, Lrpap1, Acox3, Tbc1d14, Gm42507, Stx18, Gm22249, Wdr1, Rab28, Cpeb2, Gm7854, Gm42551, Qdpr, Lap3, 1600023N17Rik,
Lcorl, ENSMUSG00000105459, Ppargc1a, Gm42617, Dhx15, 9230114K14Rik, 8030423F21Rik, Sepsecs, Rbpj, Stim2, Pcdh7, 4932441J04Rik, Rell1, 5830416I19Rik, Gm43837, Fam114a1, Mir574, Gm43289, Ugdh, Gm43552, Smim14, Gm42725, Ube2k, Gm42726, Gm43795,
Bend4, ENSMUSG00000097840, ENSMUSG00000106832, Commd8, Gm43815, Nfxl1, Txk, Slain2, Fryl, Gm42734, Ociad1, Ociad2, ENSMUSG00000106958, Dcun1d4, Spata18, ENSMUSG00000107009, Scfd2, Lnx1, Tmem165, ENSMUSG00000072852, Ppat, Paics, ENSMUSG00000085858, Rest, Polr2b,
Noa1, Cenpc1, Utp3, Slc4a4, Cxcl1, Rchy1, Thap6, Cxcl10, Scarb2, Gm20500, Gm43172, Septin11, Gm43173, ENSMUSG00000106263, Bmp2k, Gm9484, ENSMUSG00000087791, Sec31a, Cops4, ENSMUSG00000087786, Mrps18c, Helq, Gm43511, Gpat3, ENSMUSG00000087611,
Slc10a6, ENSMUSG00000085771, Btbd8, Glmn, Rpap2, Dipk1a, Mtf2, Pigg, Gm43081, Atp5me, ENSMUSG00000118523, A430073D23Rik, Chfr, ENSMUSG00000086247, Chek2, Hscb, Mir701, E130006D01Rik, Tfip11, Myo18b, Kctd10, Ube3b, Gltp, ENSMUSG00000107256, Oasl1,
Gm13822, Mlec, Rnf10, Sirt4, Rplp0, Mir7029, Hspb8, Suds3, ENSMUSG00000086047, Rfc5, ENSMUSG00000086075, ENSMUSG00000089248, Med13l, Tbx5, Sds, Drc10, Tpcn1, Ptpn11, Naa25, Gm42866, Sh2b3, ENSMUSG00000104872, Cux2, Myl2, Ppp1cc,
Gm42830, Anapc7, Anapc5, Gm38102, AI480526, 4932422M17Rik, Psmd9, Mlxip, Gm15747, Gm15751, Gm49027, Gm42651, Zcchc8, Ccdc62, Arl6ip4, Tmed2, Tctn2, Gm42838, Ncor2, Aacs, Sfswap, ENSMUSG00000104873, Psph, Cct6a, Vkorc1l1,
Kctd7, Gm42989, Gm43019, Gm43187, Gm43186, Auts2, Castor2, Gm15627, Gtf2i, Mettl27, Abhd11, Baz1b, Por, Tmem120a, Hspb1, Ywhag, Polr2j, Trim56, Slc12a9, Pop7, 9130604C24Rik, ENSMUSG00000029720, Fbxo24, Lrch4, Sp110-ps2,
Ppp1r35, Mepce, Zcwpw1, Gm43494, Zfp113, Cops6, Ap4m1, Mcm7, Cnpy4, Taf6, Mblac1, Fam20c, Dnaaf5, ENSMUSG00000086873, Mafk, Gm43195, ENSMUSG00000087248, Mrm2, Nudt1, Eif3b, Kif19b, Iqce, Sdk1, Foxk1, Wipi2,
Actb, Spdye4b, Rbak, Grid2ip, Gm42502, Fam220a, Smim10l3, Cyth3, Usp42, Eif2ak1, Baiap2l1, Dmrt1i, Trrap, Arpc1a, Pdap1, Bud31, Ptcd1, Cpsf4, Cdk8, Gm25091, Gm23202, Rasl11a, Lnx2, Gm42883, Mtus2,
Ubl3, Katnal1, Hmgb1, ENSMUSG00000107164, Wdr95, Hsph1, Pds5b, Stard13, ENSMUSG00000107387, ENSMUSG00000054622, Gm42906, Ppp1r9a, Pon3, Gm20619, Sdhaf3, Gm26774, C1galt1, Col28a1, Glcci1, Tmem106b, Foxp2, Tes, Gm15473, Cav1, Tspan12,
Gm30270, Ndufa5, Asb15, Pax4, Gm37978, Ccdc136, ENSMUSG00000092956, ENSMUSG00000065343, 1700012C14Rik, Tmem209, Ssmem1, Cpa2, ENSMUSG00000086542, Copg2, ENSMUSG00000085321, 2210408F21Rik, Gm6117, Gm43154, Gm14540, Chchd3, Cyren, Nup205, Stmp1, Creb3l2, Trim24,
Ubn2, Fmc1, Luc7l2, Hipk2, Parp12, 4930599N23Rik, Kdm7a, Gm49041, Ssbp1, Casp2, Cul1, ENSMUSG00000052241, Rpl31-ps7, Rny1, Zfp282, Tmem176a, Tmem176b, Malsu1, Tra2a, Ccdc126, Fam221a, Mir6371, ENSMUSG00000107488, Hnrnpa2b1, Cbx3,
ENSMUSG00000108145, Gm43967, Creb5, Plekha8, Fkbp14, Znrf2, Ggct, Ppm1k, Tigd2, Gm31520, Gadd45a, Gm44052, Serbp1, Rpia, Eif2ak3, Cd8a, Rnf103, Chmp3, ENSMUSG00000107406, ENSMUSG00000108496, Reep1, Gm44769, Atoh8, Sftpb, Tmem150a,
Vamp5, Vamp8, Ggcx, Mat2a, Particl, Gm20536, ENSMUSG00000107440, Pole4, Wbp1, Rtkn, Bola3, Tet3, B230319C09Rik, Stambp, Cd207, Vax2, Vax2os, ENSMUSG00000098848, Paip2b, Zfp638, Cyp26b1, Sfxn5, Rab11fip5, Cct7, Pradc1,
Nat8f4, Gm18290, Dusp11, 4930553P18Rik, Timcc, Pcyox1, Tia1, Gm44790, Pcbp1, 1600020E01Rik, Snrnp27, Anxa4, Aak1, 2610306M01Rik, Gm44091, Rab43, Isy1, H1f10, Gm5577, ENSMUSG00000106591, Rab7, Ruvbl1, Gm43937, Gm15612, Tpra1,
Zxdc, Gm25185, Nup210, ENSMUSG00000097693, 1810044D09Rik, Gm45217, Slc6a6, Nr2c2, Mrps25, Rbsn, ENSMUSG00000045095, Lrig1, Kbtbd8, ENSMUSG00000085413, Eogt, Gm44065, ENSMUSG00000088699, Pdzrn3, Setmar, Itpr1, Lmcd1, Gm22591, Gt(ROSA)26Sor, Setd5, Il17rc,
Emc3, Fancd2, Gm43963, Gm44053, Sec13, Gm44331, Timp4, Gm44157, Raf1, ENSMUSG00000107994, Cand2, Mir7660, Mbd4, Ift122, ENSMUSG00000042087, Rasgef1a, Gm23908, Zfp248, Zfp9, Fbxl14, Wnk1, Cecr2, Tuba8, M6pr, Phc1,
Aicda, Lpcat3, Phb2, Emg1, Spsb2, Tpi1, Cdca3, Usp5, ENSMUSG00000055818, Nop2, Gapdh, Mrpl51, Ncapd2, ENSMUSG00000030337, Gm42738, ENSMUSG00000107060, Fkbp4, Gm10069, Smim10l1, ENSMUSG00000108263, Bcl2l14, Lrp6, Borcs5, Crebl2, Gpr19,
2810454H06Rik, Cdkn1b, Gm44238, Gm44401, H4c16, Gm43969, Ptpro, Plekha5, ENSMUSG00000107839, ENSMUSG00000087277, Gm44428, Rassf8, Gm43909, Fgfr1op2, Ints13, Med21, Ergic2, 4732416N19Rik, Ipo8, 2610017A05Rik, Sinhcaf, Etfbkmt, Resf1, Gm21814, Ndufa3,
Leng1, Gm15929, Tsen34, Mboat7, Ppp6r1, Gm44878, Zfp524, Fiz1, Gm44973, Zfp865, Zfp580, Epn1, Zfp444, Gm45069, Zfp78, Clcn4, Mir5620, Zfp606, Zfp128, Zscan22, Zfp324, Zfp446, Chmp2a, Bicra, Kptn,
Ppp5c, Hif3a, Irf2bp1, Sympk, Foxa3, Six5, Vasp, Gm44698, Polr1g, Ppp1r13l, Clptm1, Tomm40, Lncob1, Nectin2, Gm44658, Zfp111, Zfp94, Rabac1, Gsk3a, Megf8, Egln2, Rab4b, Snrpa, Actmap, Shkbp1,
Sertad1, Akt2, Map3k10, Zfp607a, Rps16, ENSMUSG00000077711, Sirt2, Nfkbib, Hnrnpl, Gm44702, Ech1, Map4k1, Eif3k, Ggn, Yif1b, Zfp84, Zfp383, Zfp74, Zfp568, Zfp146, Gm5113, Cox7a1, 1700020L13Rik, Wdr62, Alkbh6,
Hspb6, Proser3, Mir9769, Haus5, Gm21982, Lsm14a, ENSMUSG00000108732, Pepd, Cebpa, Gm45091, Gpatch1, Rhpn2, Ankrd27, Rgs9bp, 1600014C10Rik, ENSMUSG00000108332, Plekhf1, Zfp939, ENSMUSG00000046372, Zfp619, Etfb, Etfbl, Gm44816, Ctu1, ENSMUSG00000108783,
1700028J19Rik, 2410002F23Rik, Gm28496, ENSMUSG00000108322, Emc10, Garin5a, Pold1, Nr1h2, Fuz, ENSMUSG00000109111, Irf3, Rras, Gm45669, Rps11, Pih1d1, Aldh16a1, Kash5, Tead2, ENSMUSG00000084519, Snrnp70, Ntf5, Ftl1, ENSMUSG00000110350, ENSMUSG00000088555, Tmem143,
Syngr4, Odad1, Ush1c, Gm45311, Tph1, Gtf2h1, Hps5, Ldhc, Tsg101, Tmem86a, Gm45474, Zdhhc13, Gm45041, Csrp3, Cyfip1, Nipa2, ENSMUSG00000087178, Mkrn3, Klf13, Mtmr10, Gm45212, Gm18988, Lrrk1, Asb7, Lins1,
Synm, Arrdc4, Gm44948, Nr2f2, ENSMUSG00000109021, 6030442E23Rik, A730056A06Rik, Gm44552, Chd2, ENSMUSG00000091890, Akap13, Gm26729, Mrps11, Mrpl46, Hapln3, Abhd2, ENSMUSG00000108387, Gm44706, Zfp710, Gm21057, Idh2, Gm45206, Cib1, Gdpgp1, Rccd1,
Furin, Gm44851, Nmb, Alpk3, Rps17, Fsd2, Whamm, ENSMUSG00000109194, Ramac, 3110040N11Rik, Gm45845, Gm45016, Btbd1, Gm10160, Sh3gl3, Gm45089, Mex3b, ENSMUSG00000109383, Stard5, Gm16638, Abhd17c, ENSMUSG00000097016, ENSMUSG00000109341, Arnt2, Tmem135,
Gm44995, Fzd4, Me3, ENSMUSG00000092071, Hikeshi, Eed, E230029C05Rik, Picalm, 2310010J17Rik, Gm45222, Tmem126a, Gm44907, Dlg2, Pcf11, Usp35, Kctd21, Ndufc2, Kctd14, Rsf1, Aamdc, Clns1a, Rsf1os2, Gm45187, Dgat2, Map6,
Gm26705, Gdpd5, Rps3, Snord15a, Xrra1, Spcs2, Kcne3, Rab6a, ENSMUSG00000108866, Gm44953, Stard10, Mir139, Folr1, Anapc15, Pgap2, Nup98, Stim1, Rrm1, Trim21, Fhip1b, Gm45885, Apbb1, Rrp8, Ilk, Nrip3,
Tmem41b, Swap70, Adm, Rnf141, Lyve1, Ctr9, Gm23262, Eif4g2, Dkk3, ENSMUSG00000085945, ENSMUSG00000110207, Far1, Spon1, Gm45615, Psma1, Sox6, Gm45025, Gm44777, Pik3c2a, ENSMUSG00000108461, Nucb2, Arl6ip1, Smg1, 4930583K01Rik, Syt17,
Ccp110, ENSMUSG00000108979, Gm44550, Gm26147, Knop1, Iqck, Thumpd1, Acsm3, Rexo5, Eri2, Lyrm1, Dcun1d3, ENSMUSG00000058050, Mettl9, ENSMUSG00000053358, Gm45137, Gga2, Tnrc6a, Arhgap17, Xpo6, Gm10155, Spns1, Atxn2l, Sgf29, 2510046G10Rik,
Gm44855, Ypel3, ENSMUSG00000055323, Aldoa, Sez6l2, Maz, Cd2bp2, Dctpp1, Sephs2, Gm44729, Zfp764l1, Prr14, Bcl7c, Mir762, Fbxl19, Orai3, Setd1a, Kat8, Trim72, Armc5, Tgfb1i1, Tial1, Sec23ip, Gm44672, Ate1,
Nsmce4a, Fam53b, Abraxas2, ENSMUSG00000097595, Zranb1, Ptpre, Gm10578, 9430038I01Rik, Bnip3, Lrrc27, Stk32c, Gm45328, Pwwp2b, Cfap46, Gm16201, Zfp941, Scgb1c1, C330022C24Rik, Sirt3, Psmd13, Ptdss2, Hras, Lrrc56, Pidd1, Rplp2,
Mob2, Prr33, Mrpl23, Phlda2, Osbpl5, Tpcn2, Insr, Arhgef18, Mcoln1, Pnpla6, Xab2, Pet100, Trappc5, Gm45231, Zfp958, Efnb2, Mir7654, Tnfsf13b, 9530052E02Rik, ENSMUSG00000085573, Col4a1, Col4a2, Cars2, Tubgcp3, 4931415C17Rik,
Gm15353, Cdc16, Upf3a, Coprs, Gm5907, Cln8, Mcph1, Ckap2, Smim19, Slc20a2, Vdac3, Ikbkb, Mir486, Mir3107, Golga7, Gm45412, Tcim, Tacc1, Ddhd2, Gm17484, Lsm1, Bag4, Ash2l, Thap1, Plpbp,
ENSMUSG00000091154, ENSMUSG00000097262, Got1l1, Tti2, 7420700N18Rik, Wrn, Gm45817, Tnks, ENSMUSG00000054247, Ppp1r3b, Gm45469, Gm45301, Gm16793, ENSMUSG00000080592, AI429214, Slc7a2, Mtus1, Asah1, Gm45458, ENSMUSG00000084954, Sorbs2, Pdlim3, Cfap97, Gm45693, Gm45244,
Acsl1, Casp3, Primpol, Irf2, Gm16675, Stox2, Wwc2, Fbxo8, Cep44, Hand2, Hand2os1, Hdnr, Sap30, Nek1, Ddx60, Gm45418, Cpe, Klhl2, Tma16, Npy1r, Nat3, Lpl, Gm15716, Atp6v1b2, Slc18a1,
Zfp930, Cope, Ddx49, ENSMUSG00000087408, Klhl26, Rex1bd, Ssbp4, Gdf15, Slc5a5, Rpl18a, ENSMUSG00000077563, Myo9b, Haus8, Use1, Ocel1, Babam1, Ushbp1, Mrpl34, Bst2, Pgls, Colgalt1, Tpm4, Hsh2d, Fam32a, Klf2,
Eps15l1, Gm45779, Calr3, 1700030K09Rik, Slc35e1, ENSMUSG00000097000, Med26, Tom1, Gm45822, Zfp827, 1700011L22Rik, Mmaa, ENSMUSG00000097174, Gm45601, Gm45602, Gm39288, Gm8077, Otud4, Tecr, Ddx39a, Adgrl1, Asf1b, Gm10644, Gm37352, Zswim4,
D8Ertd738e, Dand5, Calr, ENSMUSG00000087685, Junb, Tnpo2, Zfp791, Vps35, Orc6, Phkb, Siah1a, ENSMUSG00000074178, Crnde, Bbs2, Herpud1, Gm15890, Psme3ip1, Rspry1, Arl2bp, Ciapin1, Coq9, Katnb1, Setd6, Cnot1, 4930513N10Rik,
ENSMUSG00000110661, Pdp2, Ciao2b, Elmo3, Hsd11b2, Atp6v0d1, ENSMUSG00000104168, Cenpt, Nutf2, Edc4, Psmb10, Dus2, Ddx28, Nfatc3, Esrp2, 1810019D21Rik, Slc7a6os, Prmt7, Smpd3, Zfp90, Tango6, Utp4, Chtf8, Derpc, Cyb5b,
Nfat5, Zfhx3, Zfp821, Cmtr2, Il34, Cog4, Sf3b3, Rfwd3, Znrf1, Kars1, Terf2ip, Mon1b, Maf, Cmc2, Cenpn, Sdr42e1, Mphosph6, ENSMUSG00000074065, Mbtps1, ENSMUSG00000110453, Usp10, ENSMUSG00000092329, Zdhhc7, A130014A01Rik, Gm45833,
ENSMUSG00000097812, Gm37497, ENSMUSG00000110656, Aprt, Cdk10, Gm26759, Itgb1, Pdgfd, Dync2h1, Jrkl, Cep57, Fam76b, ENSMUSG00000111198, Mre11a, Ankrd49, Med17, Bkgd, Taf1d, Cep295, Smco4, Zfp560, ENSMUSG00000110910, Gm48738, Fbxl12os, Gm48069,
Ppan, Fdx2, Gm49373, Raver1, ENSMUSG00000086016, ENSMUSG00000111497, Keap1, Atg4d, Cdkn2d, ENSMUSG00000110915, Carm1, Yipf2, Timm29, Smarca4, Ldlr, ENSMUSG00000097155, Bbs9, Tbx20, E130101E03Rik, Herpud2, Gm48272, Eepd1, Gm48801, Zbtb44, Hyls1,
Pate2, Chek1, Stt3a, Gm26787, Ccdc15, Tbrg1, Or8b8, Hspa8, Gm48565, Crtam, Gm48710, Gm48742, Mirlet7a-2, Mir100hg, Mir125b-1, Gm28119, Sc5d, Tbcel, Tlcd5, Gm47327, Rnf26, Gm26737, Gm49380, Gm48604, Dpagt1,
H2ax, ENSMUSG00000105072, Gm48853, Hmbs, Hyou1, ENSMUSG00000111088, Gm47204, Gm47205, Cxcr5, Phldb1, Ttc36, Atp5mg, ENSMUSG00000111082, ENSMUSG00000111241, Cep164, Sidt2, A830035O19Rik, Bud13, Gm47077, Il18, Dlat, Cryab, Hspb2, Ddx10, Poglut3,
Dnaja4, Mir5710, Fbxo22, Rcn2, Gm29322, Hmg20a, Gm26868, Sin3a, Man2c1, Man2c1os, Neil1, Commd4, Mpi, Cplx3, Clk3, Neo1, Rps11-ps1, Parp6, Pkm, Gm49334, Larp6, Uaca, ENSMUSG00000052143, Tle3, Rplp1,
Glce, Mir5133, Smad3, Smad6, Map2k1, Dis3l, ENSMUSG00000095738, Pdcd7, Ubap1l, Pclaf, Csnk1g1, Snx1, Ciao2a, Fbxl22, Aph1b, Aph1c, Gm17098, Rab8b, Tpm1, M5C1000I18Rik, C2cd4b, Gtf2a2, Ccnb2, Sltm, Tcf12,
Rfx7, 4930509E16Rik, Prtg, Atosa, ENSMUSG00000090001, Tmod2, Gm27210, Gclc, Gm47824, Gm10635, Col12a1, Cox7a2, Ttk, Ibtk, ENSMUSG00000103715, Nt5e, Snx14, ENSMUSG00000094179, ENSMUSG00000094263, Snhg5, Plscr1, Atr, 1700065D16Rik, Gm28924, ENSMUSG00000056418,
Spsb4, Armc8, Dbr1, A4gnt, Dzip1l, Msl2, Ppp2r3a, Cep63, Anapc13, Amotl2, Gm47416, Cdv3, Tmem108, Gm46999, Aste1, Atp2c1, Ppm1m, Twf2, Poc1a, Rpl29, Tex264, Cish, Gm17040, Hemk1, Hyal2,
Gm9917, Actl11, Inka1, ENSMUSG00000088955, Ip6k1, 4930535L15Rik, Amigo3, 4930447F24Rik, Gpx1, Gm37401, Usp4, Lamb2, Gm37678, Impdh2, Wdr6, Slc26a6, Plxnb1, Cdc25a, Map4, Dhx30, Smarcc1, Elp6, Scap, Clasp2, Stt3b,
Azi2, Cmc1, Gm17399, Gm33460, Gm45897, Itga9, Ctdspl, Gm2415, Gm16295, Acaa1a, Rpsa, Gm24044, Gm47113, Gm39465, ENSMUSG00000093598, Zfp445, 1110059G10Rik, Kif15, Tmem42, Gm49323, ENSMUSG00000091661, ENSMUSG00000110834, 2010315B03Rik, Ppp2r3d, Gripap1,
Kcnd1, Otud5, Glod5, ENSMUSG00000083364, Chst7, Mir5617, Pgrmc1, Gm26099, 6030498E09Rik, Gpc4, Mir351, Mir503hg, ENSMUSG00000087365, Plac1, Gm14705, Abcd1, Idh3g, Ssr4, Hcfc1, Opn1mw, Flna, Rpl10, Atp6ap1, ENSMUSG00000015290, Slc10a3,
Gm15367, Gab3, Pls3, Tasl, Pcyt1b, Pdk3, Maged1, Las1l, Yipf6, Ogt, Gm14847, Pgk1, Hmgn5, Apool, Cstf2, Gla, Hnrnph2, Armcx4, B230119M05Rik, Armcx1, Bhlhb9, Gm4917, Prps1, Tsc22d3, Col4a5,
Gm4995, Tmem164, Tsr2, Gm15138, Iqsec2, Tspyl2, Acot9, Smpx, Pdha1, Phka2, Siah1b, Tmsb4x, Msl3, Arhgap6
